Relations of Homo sapiens LRRC8C in MSigDB transcription factor motif sets, through Pathway Commons

LRRC8C has its expression controlled by MAZ; MEF2A; MYOD1; TAL1; TCF3.